Organism: Homo sapiens
Source: Enrichr library PFOCR Pathways 2023
Set type: genes read from a pathway figure of a published paper
Resource: https://pfocr.wikipathways.org/

Genes (15):
STAT3 FOXP2 DICER1 U2AF1 FOXP1 ITCH TTBK2 WNT7B NOTCH1 MOV10 SHKBP1 ZIC4 HIPK3 HNF1B FZD7

Gene list: PMC7023692 F3
Study: PMC7023692
